Organism: Homo sapiens
Source: Harmonizome dataset GO Biological Process Annotations 2025
Set type: biological process
Association: gene-biological process associations from curated gene annotations
Measurement: association by literature curation

Genes (18):
DEFB103A, CFHR5, GSDMB, CFHR1, DEFB130A, DCD, APOL1, GAPDH, SLC48A1, SPAG11B, ROMO1, DEFA1, CFHR2, LTF, CHAMP1, DEFA5, PF4, TTF2

Set: killing by host of symbiont cells
Any process mediated by an organism that results in the death of cells in the symbiont organism. The symbiont is defined as the smaller of the organisms involved in a symbiotic interaction. (Gene Ontology, GO_0051873)
Link: http://amigo.geneontology.org/amigo/term/GO:0051873
